# TBP (TATA-box binding protein)

Organism: Homo sapiens
Source: ChEA3 tissue library, adipose
Content: genes co-expressed with the factor in samples of this tissue

Co-expressed genes (300):
PARP2, CCDC174, PNN, DDX46, RBM25, BRAP, CCDC59, CSTF3, SEC61A2, NGLY1, MBD4, RNF214, COPS7B, MPHOSPH10, ADAT2, IFT54, LAS1L, RBM34, R3HDM1, RMP64, EIF5B, PRPF38B, CHRAC1, SMC3, NUP107,
ZNF677, DNAJC7, RTF1, MPHOSPH8, HNRNPDL, NOL7, NSRP1, CDADC1, SRRM1, ZNF684, ZDHHC6, CLINT1, NUCLEOLIN, PDCD10, WBP4, XRCC1, OARD1, GGNBP2, HTATSF1, FSAF1, SLC4A1AP, RSRC2, STX18, TRAPPC13, LUC7L3,
SAP130, CIRSR, SEC24B, MED14, PHF21A, ZC4H2, MBIP, HNRNPH3, TSLIG2, TCERG1, UPF3B, DDX55, APOD, SNAP29, ERMARD, RSL1D1, IWS1, PRPF3, AP3M1, FUBP1, KLHDC1, LRRC27, AHCYL1, PRUNE1, RAB7A,
PTGR2, ZC3H14, ZNF134, USP48, HDAC8, CYP4V2, CCDC191, TAX1BP1, ZMYM6, NASP, ZBTB14, RP11-157G21.2, CWC25, ZNF182, RPS6KB1, MAP7D3, ZNF384, PNISR, DHX35, CIART, SUPT7L, GCNA, ZMYM5, ZNF135, RNPC3,
RBBP6, MSANTD2, MLLT10, PARP6, FYRD1, WAC, TAPT1, GOLGA6L5P, PPIG, ZNF789, SRSF5, C17orf75, CFAP36, CEP112, RP11-325O24.5, YTHDC1, RPAIN, FOXH1, LZTFL1, LSM14A, RNMT, PSMC1, RAB5B, ZNF738, OLA1,
CBLL1, RPP30, XPO7, EBAG9, RBM26, CEP83, MTNAP1, PPP1R3E, AIMP1, RNF115, IFT81, DERL1, QTMAN, ABI1, CSNK2A2, MAPDA, TATDN3, MRFAP1L1, QRICH1, METAP2, KHDC4, PARN, ANP32B, CZIB, TARBP1,
TENT2, SRSF11, GOLGA1, RPS25, OCLM, RBM17, SF3B2, ANAPC4, KCTD3, ZC3H15, CWF19L2, SNIP1, OPTN, SS18, GPATCH8, MTRR, HMGXB4, FNBP1L, GMEB1, DNAAF11, PUS10, NBR2, RHOA, FOXJ3, ANP32E,
KIF3A, ZNF711, ECD, PRPF38A, CTD-2207O23.3, NKAPD1, THUMPD2, PTPN12, ANKHD1-EIF4EBP3, SNX4, DCAF5, TTC19, CEP95, CEBPG, RRAGB, PATL1, UACA, FAM161A, GPATCH4, UCHL5, VEZF1, NGDN, ZNF700, MNS1, LRRC34,
LUC7L, PROSER1, SMARCE1, DMTF1, DZANK1, ZC3H13, SETD4, GOLGA8S, LMO2, SPIN2A, GLOD4, PAPOLA, ZNF175, POLR3F, ZMYND11, MSL3, OSGEP, ZNF326, ZNF396, RAP1A, ZNF639, GPATCH1, MTF2, AATF, USP13,
RNF38, TUBE1, USP4, IFT20, PABIR3, SEPTIN7P2, ACBD5, LETMD1, NUP42, RP11-693N9.2, GOLGA7, LIMA1, HNRNPA2B1, CNOT2, LUC7L2, BTF3L4, ZNF25, SPRYD7, RPGR, KRABD4, PPFIBP2, PACRGL, ZFP14, CUTC, UBE2K,
ZNF461, NAA16, SLC15A2, HPSE2, PMP22, PIGC, KRIT1, ZNF343, SCRN3, RHOJ, PPWD1, MTRNR2L11, SP2, SUPT20H, CCNJ, VPS39, LHFPL6, DCP1B, RPL31, ARID4A, NMNAT2, RBM39, ESD, SLC10A7, SLAIN2,
ACYP1, MOB3B, NEK3, CLDND1, CD2AP, RPL22, MARCHF5, ING3, SERINC3, PHACTR4, CCDC158, PDCD7, PRR3, GOLGA6L9, PAK1, DDX1, YWHAE, DDX18, SCAF4, NACA, YPEL1, PIAS1, BUD13, ASB8, ZRSR2
